# NONMMUG012333

Organism: Mus musculus
Source: miEAA, NPInter mature

microRNAs (4):
- mmu-miR-1a-3p
- mmu-miR-206-3p
- mmu-miR-6349
- mmu-miR-6382
